# apical constriction variant

Organism: Caenorhabditis elegans
Source: WormBase phenotype annotations

Animals differ from control animals in cortical actomyocin dynamics leading to internalization of endodermal precursor cells during gastrulation.

Genes whose perturbation gives this phenotype (3):
- hmr-1 (Cadherin-related hmr-1): (RNAi) WBPaper00036330
- mom-5 (Protein mom-5): (RNAi) WBPaper00028736
- Y52B11A.11 (DE-cadherin-like Ig-like domain-containing protein): (RNAi) WBPaper00036330

Identifier: WBPhenotype:0002067
Parent terms: is a gastrulation variant
